beta-N-acetylgalactosaminidase activity
Drosophila melanogaster, Gene Ontology annotations

Catalysis of the hydrolysis of terminal non-reducing N-acetyl-D-galactosamine residues in N-acetyl-beta-D-galactosaminides.

Identifier: GO:0032428
Parent terms: is a beta-N-acetylhexosaminidase activity
Aspect: molecular function
Evidence codes: IDA direct assay

Shown not to apply (1):
- fdl (fused lobes): enables, IDA PMID:16339150
